Organism: Homo sapiens
Source: Enrichr library DisGeNET
Set type: genes associated with a disease
Resource: https://www.disgenet.org

Genes (125):
PRL, NR0B1, LHX3, ANK1, LHB, MKRN3, FGF8, SNORD116-1, LEPR, CHD7, GJB2, CCDC141, MPZ, ANOS1, LZTR1, PMP22, FGF17, POU1F1, TYMP, SRY, AR, CPE, BRAF, SOS1, KISS1,
CYP19A1, FEZF1, SPRY4, SERPINA4, KRAS, AXL, FSHB, SOX10, PWAR1, WDR11, NRP1, SNORD115-1, NRAS, LHX4, FGFR1, KISS1R, RIT1, RAB3GAP1, DMRT1, POLR3A, CYP17A1, LAS1L, CBX2, GLI3, TACR3,
SHBG, NR5A1, NPAP1, HESX1, RASA2, RRAS, HERC2, PROP1, LMNA, SIX6, GNRH1, CTDP1, MKRN3-AS1, SOS2, AIP, PNPLA6, HDAC8, SRA1, FLRT3, TP63, POLD1, SNHG14, KAT6B, MAGEL2, MEN1,
CSHL1, TUBB3, PTPN11, ESRRB, GK, NSMF, RAB3GAP2, LEP, HFE, SOX9, CGB3, STAR, SOX2, OTX2, SEMA3A, MAP3K1, GLI2, SNRPN, CTNNB1, GHRH, NRP2, DUSP6, PROKR2, HS6ST1, DCAF17,
TFR2, ZMPSTE24, PDE5A, PROK2, CDH23, POLR3B, SOX3, RNF216, PCSK1, SLC20A1, DHH, GNRHR, NDN, A2ML1, WT1, PWRN1, S1PR1, SEMA3E, SLC29A3, RAF1, TAC3, GH1, IL17RD, HSD17B3, BRD2

Gene set: Hypogonadotropic hypogonadism
